activin receptor activity, type II
Canis lupus familiaris, Gene Ontology annotations

Combining with activin to initiate a change in cell activity; upon ligand binding, binds to and catalyses the phosphorylation of a type I activin receptor.

Identifier: GO:0016362
Synonyms: type II activin receptor activity
Parent terms: is a activin receptor activity
Aspect: molecular function
Evidence codes: IEA electronic annotation

Genes annotated directly (1):
- BMPR2 (bone morphogenetic protein receptor type 2): enables, IEA
